Organism: Mus musculus
Source: Enrichr library ChEA 2022
Set type: target genes near binding peaks of a transcription factor in ChIP experiments
Resource: https://maayanlab.cloud/chea3/

Genes (788):
Aak1, Aasdhppt, Abca5, Abca9, Abcc6, Actg1, Acvr2b, Adad1, Adam11, Adam20, Adamts3, Adamts7, Adcyap1r1, Adh4, Adprhl1, Adra1a, Agbl3, Agtpbp1, Ajap1, Akap13, Akirin1, Aldh8a1, Aldoa, Alg14, Alkbh2,
Allc, Alox12, Alpk3, Alx1, Alx4, Amz2, Ankdd1a, Ankhd1, Ankib1, ANKRD30A, ANKRD30B, Ankrd31, Ankrd34c, Ankrd42, Anxa4, Anxa5, Ap3b2, Ap3s2, Api5, Aplnr, Arhgap17, Arhgef17, ARL17B, Dok1, Asb14,
Asb7, Asgr2, Asns, Aspa, Asz1, Atad2b, Atad5, Atg4c, Atl2, Atoh1, Atoh7, Atp12a, Atp13a2, Atp8b1, Atxn7l1, B4galnt2, Baat, Basp1, Baz1b, Baz2b, Bbc3, Bccip, Bcl11b, Bend6, Bhlhe41,
Bicc1, Bmpr1b, Ca13, Cables1, Cachd1, Cacna1e, Cacna2d2, Cadm4, Card14, Casp14, Cbln2, Cbx1, Ccdc102a, CCL15, Ccna2, Cd247, Cd40lg, Cd86, Cd8a, Cdc16, Cdc7, Cdcp2, Cdh6, Cdk5rap3, Cdkn2d,
Cdkn3, Cdyl, CEACAM21, Cebpd, Celf4, Cenpe, Cfhr4, Chaf1a, Chchd2, Chrna3, Chst13, Cib3, Cidea, Ckm, Clcn1, Clec10a, Clec12b, CLEC17A, Clip3, Cnga1, Cnga4, Ccr4, Cnr1, Cops7a, Coro2a,
Cox8a, Cpvl, Crabp1, Crbn, Crlf3, Crybg3, Crygn, Csgalnact2, Csmd3, Csta1, Ctnna1, Ctnnb1, Ctsb, Cul1, Cwc15, Cxcr3, Cxxc4, Cyb5rl, Cybrd1, Cyp26a1, CYP2A6, CYP4F11, CYP4Z1, Cys1, Dact1,
Dagla, Dapk3, Daxx, Dbi, Dcxr, Ddhd2, Ddost, Ddr1, Def6, Dgat2, Dhrs11, DHRS12, Dio1, Dkk4, Dmbx1, Dnajc12, Dnajc14, Dnase1l3, Dnmt3a, Dok4, Dpf1, Dpp9, Dpy19l1, Dr1, Drd2,
Drg2, Dsel, Dtnbp1, Dync2h1, Dynll2, Eaf2, Ecm2, Efna3, Elovl6, Eml3, Emp2, Entpd4, Eomes, Epb42, Epsti1, Erbb3, Ercc3, Ercc5, Erlin2, Ermap, Esr2, Esrrb, Esyt3, Etv3l, Evc2,
Exd1, Exosc9, F10, F13b, Fam124a, Fam13c, FAM183A, Fam3c, Fam53b, Fank1, Far2, Fbrs, Fbxl22, Fbxl4, Fbxo39, Fcgr2b, Fchsd2, Fer1l6, Fgb, Fgf15, Fgf23, Fjx1, Fkbp8, Flg2, Fnbp1l,
Fosl1, Foxa1, Foxp4, Frat1, Frem3, Frmd4a, Fsd1l, Fshr, Fth1, Fxyd2, Fzd1, Fzd9, Gab2, Gabra2, Galnt13, Galnt3, Galntl5, Gas6, Gbp6, Gcgr, Gclm, Gfpt1, Ghrhr, GIMAP2, Gins4,
Gkn2, Glrx2, Glyr1, Gng10, Gnl3l, GOLGA6L9, Gpatch8, Gpd2, Gpr18, Gpr183, Gpr27, GPR32, Gpr4, Gpr52, Grhl1, Grik4, Grin2a, Grip2, Grpel2, Grxcr2, HCG22, Hcn4, Hdac9, Heatr5b, Herpud2,
Hesx1, Hinfp, Hivep2, HLA-B, HLA-DOB, Hmg20a, Hmgcs2, Hnrnpa0, Homez, Hs6st1, Hsd17b3, Htatsf1, Htr1e, Htr7, Ibsp, Idh3a, Ifi209, IFIT5, Ifna13, Ifna14, IFNW1, Ift172, Ift57, Igbp1, Igf1r,
Igfl3, Il10ra, Il17d, Il1rl2, Il2, Il20rb, Il21, Ildr1, Ilf3, Ing1, Inmt, Insm2, Insrr, Ints6, Ippk, Iqcf6, Iqgap2, Ireb2, Isg20, Itga3, Itgb8, Itih3, Jph1, Kcna4, Kcna5,
Kcnf1, Kcnj16, Kcnk5, Kcnn1, Kcns3, Kcnu1, Kdm4b, Khk, KIAA1217, KIAA1958, Kif18b, Kif6, KIR2DS4, Kit, Klf2, Klf6, Klhdc4, Klhl9, Kpnb1, Kras, Kri1, Krr1, Krt5, KRT6C, Krt74,
L3mbtl4, Larp1b, Ldhc, Dld, Ldlr, Leap2, Leng1, Lhfpl4, Lhx1, Lilrb4a, LOC728392, Loxl1, Lrch4, Lrrc1, Lrrn1, Lrrtm4, Lypd3, Lypd6, Lypla2, Macc1, Mal2, Manba, Map3k14, Map3k2, Mapk8ip1,
Mast4, Max, Maz, Mbnl1, Mbnl2, Mcam, Mcf2l, Mcm10, Me3, Meaf6, Med4, Mef2b, Megf9, Memo1, Mettl8, Mfsd2b, Mgat5b, Mis12, Mlec, Mllt1, Mmp3, Morf4l1, Mpeg1, Mphosph8, Mpv17,
Mpzl1, Mrgprf, Mrpl3, Mrpl37, Mrps17, Mrps25, Mrps31, Pip, Mtmr12, Mycbp, Myf6, Myh2, Myh3, Myl6b, Myo15b, Naa15, Nanos1, Nap1l4, Napa, Napg, Nars2, Ndst1, Ndufs5, Neb, Nek3,
Neurod6, Nexn, Nf1, Nfkbiz, Ngfr, Ninj1, Nipbl, Nlrp1a, Nlrp5, Nme5, Noc3l, Nol4, Nos2, Nova2, Npas1, Npc1, Npr3, Nr2f1, Nr2f2, Nr4a1, Nr4a2, Nrip3, Nsf, Nudcd1, Oas3,
Oit3, Olfm2, Olfml2b, Omg, Opa3, Opalin, OR10J1, OR10R2, Or11g2, Or13d1, OR1A2, OR1S1, Or4a15, OR4A5, Or4d11, Or4d2, OR51A4, Or51i2, Or51m1, Or51q1, OR52K1, OR5AC2, OR5H1, OR5H15, OR5H6,
Or6k2, Osbpl5, Osbpl8, Otud1, Otx2, Oxr1, PAGE2B, Pah, Paics, Pam, Pank1, Pappa, Parp6, Patl1, Pax4, Pcdh1, Pcdh10, Pcnp, Pcolce2, Pdcd5, Pde2a, Pdia6, Pdzd9, Pfdn1, Pgap2,
Pgrmc2, Phc2, Phlpp1, Phyhipl, Pigc, Plce1, Plekhf2, Plekhm1, Plk4, Plrg1, Pnpla8, Podxl2, Rbp7, Pom121, POM121C, Pomc, Pou3f4, Pou4f3, Pou5f1, Ppip5k2, Ppl, Ppm1b, Ppp1cb, Ppp1r10, Ppp1r13b,
Ppp1r3c, Ppp2r3c, Ppp2r5c, Ppp5c, PRAMEF15, Pramel12, Prdx1, Prdx3, Prkch, Prl, Prmt8, Prom1, Prr15, Prrt4, Prss23, PSG2, PSG4, Psip1, Psmb2, Psmd3, Ptgdr, Ptpn4, Ptpn5, Ptprf, Ptprm,
Ptprs, Pum2, Pura, Pvrig, PYDC1, Rab32, Rad18, Rad21, Rad9a, Rai14, Rap2a, Rasgrf1, Rasl10b, Rb1, Rbm19, Rbm25, Retnlb, Rgs5, Rgs8, Rgs9, Rhbdd2, Rhoh, Rhot1, Rln1, RNASE2,
Rnase4, Rnf146, Rnf149, Rnf20, Rnf8, Rpp14, Rps6ka6, RPSAP58, Rrm1, Rrm2, Rrp9, Rspo2, Rttn, Rundc3a, Rundc3b, S100a3, SAGE1, Samd4, Samd5, Scel, SCGB1D2, Sdc2, Sebox, Sec14l5, Senp3,
Serpinb13, Serpinb7, Serpinb8, Sf3b5, Sfxn4, Spp1, Sgtb, Sh3rf3, SIAH1, SIGLEC11, Sik3, Sim1, Sin3a, Sin3b, Sirt5, Slc15a3, Slc16a11, Slc16a6, Slc17a4, Slc22a13, Slc22a7, Slc26a3, Slc2a12, Slc30a6, Slc30a8,
Slc35a1, Slc35b3, Slc35d2, Slc35f4, Slc37a3, Slc38a11, Slc38a5, Slc3a2, Slc41a2, Slc46a3, Slc4a5, Slc4a7, Slc6a4, Slc7a11, Slc7a8, Slco2b1, Smad2, Smap2, Smc3, Smpd1, Snrpa1, Snx22, Snx24, Snx32, Soat1,
Sorcs3, Sox1, Spaca3, Spast, Spata13, Spdya, Spry1, Sptb, Sra1, Srgap3, Stap2, Steap4, Stmn4, Stxbp5, Suds3, Sult1a1, Sumf2, Swap70, Syn2, Synm, Tac4, Tacr3, Tada2a, Tal2, Tas1r2,
Tas2r143, Tatdn1, Tbc1d1, Tbx19, Tcerg1, Tcf25, Tcf4, Tcf7l2, Tdrd3, Terf1, Tesk2, Tfg, Thrap3, Thy1, Tlr8, Tmed1, Tmeff1, Tmem108, Tmem116, Tmem176a, Tmem184c, Tmem213, Tmem219, Tmem229a, Tmem39b,
Tmem74, Tmem98, Tmprss11e, Tmprss13, TMSB15B, Tmx1, Tnfrsf21, Tor3a, Traf1, Trdmt1, Trim10, TRIM64, Trpc1, Trpm1, Tsn, Tspan5, Ttc21b, Ttc5, Ttc9, Tubb6, Txn1, Txndc5, Txnrd3, Ube2b, Ube2d3,
Ube2q1, Ube3a, Ubr3, Uck2, Ucma, Ugt8a, Unc5d, Usp1, Usp21, Usp30, Usp42, Ust, Utp6, Uts2r, Vcf1, Vim, Vopp1, Vps26a, Vps41, Vsig4, Vwa5b1, Wasl, Wnk2, Wnt8a, Xkr6,
Yipf1, Ywhaq, Zc3h4, Zcchc10, Zfhx4, Zfp28, Zfp423, Zfp513, Zfp637, Zfp667, Zfp770, Zfp82, ZNF121, ZNF155, ZNF236, ZNF254, ZNF430, ZNF439, ZNF44, ZNF443, ZNF461, ZNF510, ZNF525, ZNF564, ZNF572,
ZNF585A, ZNF700, ZNF709, ZNF761, ZNF780B, Znf83, ZNF835, ZNF853, Znrf2, Zp3, Zranb1, Zwilch, Zwint

Gene list: GRHL2 25758223 ChIP-Seq PLACENTA Mouse
Study: PMID:25758223
